# gallbladder

Organism: Homo sapiens
Source: Harmonizome dataset GeneRIF Biological Term Annotations
Set type: biological term
Association: gene-biological term associations from literature-supported statements describing functions of genes
Measurement: association by literature curation

Genes (260):
ABCA1, ABCB1, ABCG2, ABCG5, ABCG8, ACE2, ACKR3, ACTR3, ACVR1C, ADAM17, ADGRE5, ADRB3, ALDH1A1, ANXA1, ANXA2, ANXA3, APC, APOA1, APOB, APOE, ARG1, BAX, BBC3, BCL2, BDKRB1,
BDKRB2, BECN1, BIRC5, BIRC7, BRAF, BSG, CADM1, CASP3, CASP8, CASP9, CAV3, CCK, CCKAR, CCN2, CCN5, CCND1, CD24, CD34, CD44, CD55, CD82, CD83, CD9, CDC6, CDH1,
CDH13, CDH2, CDH3, CDK4, CDKN1A, CDKN1B, CDKN2A, CDX2, CFL1, CFLAR, CHD5, CHRM3, CLIC1, CR1, CTNNB1, CXCL12, CXCL16, CXCR4, CYP1A1, CYP7A1, DCC, DDX3X, DNMT3B, DPYD, E2F1,
EGF, EGFR, ELAVL1, EPCAM, EPHA2, EPHA7, EPHB1, ERBB2, ERCC1, ERP29, ESR1, ESR2, EZH2, EZR, F2R, F2RL1, F2RL3, FAS, FASLG, FCGBP, FGF19, FGFBP1, FHIT, FOXM1, FZD1,
GALNT3, GDF9, GLI1, GSTM1, GSTM3, GSTP1, GSTT1, GUCA2A, HDAC1, HDAC2, HDGF, HGF, HIF1A, HMGA2, HOXA10, HPSE, HTATIP2, IDH2, IGF2BP3, IL10, IL1B, IL1RN, IL24, ILK, KAT5,
KEAP1, KNG1, KRAS, KRT18, L1CAM, LAMC2, LAPTM4B, LGALS3, LRPAP1, MACC1, MALAT1, MAPK1, MAPK14, MAPK3, MCAM, MCL1, MCM2, MECP2, MET, MGMT, MIR1-1, MIR1-2, MIR145, MIR155, MIR182,
MIR20A, MIR26A1, MIR34A, MKI67, MLH1, MMP1, MMP13, MMP14, MMP2, MMP7, MMP9, MSH2, MSI1, MTDH, MTHFR, MTNR1A, MTOR, MUC1, MUC4, MUC5AC, MYB, MYC, NAT2, NDRG1, NDRG2,
NEDD4L, NEK7, NFE2L2, NFKB1, NKX2-1, NLK, NME1, NOS2, NR1H2, NR1H3, NR1H4, NT5E, OGG1, PEG10, PGR, PIK3CA, PIK3CG, PKM, PLCE1, PLK1, PML, POU5F1, PRDX1, PSAP, PSCA,
PTCH1, PTEN, PTGER4, PTGS2, PTK2, PXN, RAC1, RAD50, RAF1, RASSF1, RB1, REG1B, REG4, RSF1, S100A8, S100A9, S1PR1, SERPINB5, SH3GLB1, SHH, SKP2, SLC2A1, SOX4, SSTR3, SSTR4,
SSTR5, STC2, TAGLN, TERT, TFF1, TGFB1, TIAM1, TIMP2, TLR2, TLR4, TMPRSS4, TNF, TNFRSF10A, TOP2A, TP53, TRO, TSG101, TXN, TYMP, TYMS, UGT1A1, UMPS, VDR, VEGFA, VEGFC,
VEGFD, VHL, VIM, VIPR1, VIPR2, VLDLR, XPC, XRCC1, ZEB1, ZFX
